# medial zone of dorsal telencephalon

Organism: Danio rerio
Source: Alliance of Genome Resources curated wild-type expression
Aspect: zebrafish anatomy

Telencephalic nucleus which is medially located and surrounds the central zone of dorsal telencephalon. From Neuroanatomy of the Zebrafish Brain.

Genes expressed here (57):
- adipor1a (adiponectin receptor 1a): (Adult, RNA in situ) PMID:30843204
- dlx2a (distal-less homeobox 2a): (Adult, RNA in situ) PMID:32497078
- id1 (inhibitor of DNA binding 1, HLH protein): (Adult, RNA in situ) PMID:26107416
- dre-mir-221 (microRNA 221): (Adult, RNA in situ) PMID:17711588
- id4 (inhibitor of DNA binding 4): (Adult, RNA in situ) PMID:26107416
- cyp11a1.2 (cytochrome P450 family 11 subfamily A member 1, tandem duplicate 2): (Adult, RNA in situ) PMID:29486070
- nlgn2b (neuroligin 2b): (Adult, RNA in situ) PMID:20063411
- septin3 (septin 3): (Adult, RNA in situ) PMID:28261064
- gad1b (glutamate decarboxylase 1b): (Adult, RNA in situ) PMID:25145867
- id2a (inhibitor of DNA binding 2a): (Adult, RNA in situ) PMID:26107416
- cyp11a1.1 (cytochrome P450 family 11 subfamily A member 1, tandem duplicate 1): (Adult, RNA in situ) PMID:29486070
- gnrh3 (gonadotropin-releasing hormone 3): (Adult, immunohistochemistry) PMID:26157069
- maoa (monoamine oxidase a): (Adult, RNA in situ) PMID:16917825
- tafa2: (Adult, RNA in situ) PMID:29339520
- mchr1a (melanin-concentrating hormone receptor 1a): (Adult, RNA in situ) PMID:19827161
- cyp11c1 (cytochrome P450, family 11, subfamily C, polypeptide 1): (Adult, RNA in situ) PMID:29486070
- septin5b (septin 5b): (Adult, RNA in situ) PMID:28261064
- pou3f3b (POU class 3 homeobox 3b): (Adult, RNA in situ) PMID:25556858
- adipor2 (adiponectin receptor 2): (Adult, RNA in situ) PMID:30843204
- angpt1 (angiopoietin 1): (Juvenile:Days 30-44, RNA in situ) PMID:26108626
- hsd3b2 (hydroxy-delta-5-steroid dehydrogenase, 3 beta- and steroid delta-isomerase 2): (Adult, RNA in situ) PMID:29486070
- septin8a (septin 8a): (Adult, RNA in situ) PMID:28414113
- kiss1ra (KISS1 receptor a): (Adult, immunohistochemistry) PMID:31471710
- adipor1b (adiponectin receptor 1b): (Adult, RNA in situ) PMID:30843204
- auts2b (activator of transcription and developmental regulator AUTS2 b): (Juvenile:Days 30-44, RNA in situ) PMID:28626003
- fdx1 (ferredoxin 1): (Adult, RNA in situ) PMID:29486070
- gad2 (glutamate decarboxylase 2): (Adult, RNA in situ) PMID:32497078
- pgr (progesterone receptor): (Adult, RNA in situ) PMID:22140581
- septin5a (septin 5a): (Adult, RNA in situ) PMID:28261064
- lrrtm4l1 (leucine rich repeat transmembrane neuronal 4 like 1): (Adult, RNA in situ) PMID:40183503
- fdx1b (ferredoxin 1b): (Adult, RNA in situ) PMID:29486070
- ucn1 (urocortin 1): (Adult, RNA in situ) PMID:17436299
- gmfb (glia maturation factor, beta): (Adult, RNA in situ) PMID:29655639
- dlx5a (distal-less homeobox 5a): (Adult, RNA in situ) PMID:32497078
- cyp17a1 (cytochrome P450 family 17 subfamily A member 1): (Adult, RNA in situ) PMID:29486070
- cyp17a2 (cytochrome P450, family 17, subfamily A, polypeptide 2): (Adult, RNA in situ) PMID:29486070
- gfra1a (gdnf family receptor alpha 1a): (Adult, RNA in situ) PMID:20572899
- hrh3 (histamine receptor H3): (Adult, RNA in situ) PMID:32743878
- calb2b (calbindin 2b): (Adult, immunohistochemistry) PMID:16320255
- pcdh17 (protocadherin 17): (Adult, RNA in situ) PMID:25612302
- dre-mir-153a (microRNA 153a): (Adult, RNA in situ) PMID:17711588
- auts2a (activator of transcription and developmental regulator AUTS2 a): (Juvenile:Days 30-44, RNA in situ) PMID:28626003
- hcrt (hypocretin neuropeptide precursor): (Adult, RNA in situ) PMID:19966231
- adcyap1b (adenylate cyclase activating polypeptide 1b): (Adult, immunohistochemistry) PMID:29535004
- znf536 (zinc finger protein 536): (Adult, RNA in situ) PMID:38331943
- ghsrb (growth hormone secretagogue receptor b): (Adult, RNA in situ) PMID:20138234
- hsd3b1 (hydroxy-delta-5-steroid dehydrogenase, 3 beta- and steroid delta-isomerase 1): (Adult, RNA in situ) PMID:29486070
- fosab (Fos proto-oncogene, AP-1 transcription factor subunit b): (Adult, RNA in situ) PMID:40858777; (Adult, RNA in situ) PMID:25145867
- slc17a6a (solute carrier family 17 member 6a): (Adult, RNA in situ) PMID:25145867
- cyp21a2 (cytochrome P450 family 21 subfamily A member 2): (Adult, RNA in situ) PMID:29486070
- mtbl (metallothionein-B-like): (Adult, RNA in situ) PMID:26571427
- zbtb18 (zinc finger and BTB domain containing 18): (Adult, RNA in situ) PMID:25556858; (Adult, RNA in situ) PMID:26107416
- septin8b (septin 8b): (Adult, RNA in situ) PMID:28414113
- dre-mir-222 (microRNA 222): (Adult, RNA in situ) PMID:17711588
- nlgn3a (neuroligin 3a): (Adult, RNA in situ) PMID:20063411
- ghsra (growth hormone secretagogue receptor a): (Adult, RNA in situ) PMID:20138234
- id3 (inhibitor of DNA binding 3): (Adult, RNA in situ) PMID:26107416

Identifier: ZFA:0000391
Synonyms: area dorsalis telencephali, zona medialis; Dm; medial zone of D; medial zone of dorsal telencephalic area
Parent terms: is a telencephalic nucleus; part of dorsal telencephalon
